# histone H2AX kinase activity

Organism: Mus musculus
Source: Gene Ontology annotations
Aspect: molecular function
Evidence codes: IEA electronic annotation; ISO sequence orthology; ISS sequence or structural similarity

Catalysis of the transfer of a phosphate group to a histone variant H2AX.

Genes annotated directly (1):
- Vrk1 (vaccinia related kinase 1): enables, ISS; IEA; ISO

Further genes annotated to more specific terms (4):
Atr, Prkdc, Baz1b, Atm

Identifier: GO:0141003
Parent terms: is a histone kinase activity
Child terms with annotated genes: histone H2AXS139 kinase activity (3); histone H2AXY142 kinase activity (1)
